Relations of Homo sapiens ZNF25 in curated interaction databases, through Pathway Commons

ZNF25 interacts with ADRB2 (IntAct/BioGRID) [PMID 28298427]; CUL3 (BioGRID) [PMID 35563538]; HEMGN (IntAct) [PMID 22712502]; LMNA (BioGRID) [PMID 24623722]; SCRN1 (IntAct/BioGRID) [PMID 32296183].